# cell-cell recognition

Organism: Mus musculus
Source: Gene Ontology annotations
Aspect: biological process
Evidence codes: IDA direct assay; IEA electronic annotation; ISO sequence orthology

Cell recognition between cells. May involve the formation of specialized cell junctions.

Genes annotated directly (3):
- Pcdhb6 (protocadherin beta 6): involved in, IDA PMID:27161523
- St6galnac6 (ST6 (alpha-N-acetyl-neuraminyl-2,3-beta-galactosyl-1,3)-N-acetylgalactosaminide alpha-2,6-sialyltransferase 6): acts upstream of positive effect, IDA PMID:12668675; ISO | involved in, IEA
- Pcdha7 (protocadherin alpha 7): involved in, IDA PMID:27161523

Further genes annotated to more specific terms (75):
- Acr (acrosin prepropeptide)
- Adam18 (a disintegrin and metallopeptidase domain 18)
- Adam1a (a disintegrin and metallopeptidase domain 1a)
- Adam1b (a disintegrin and metallopeptidase domain 1b)
- Adam2 (a disintegrin and metallopeptidase domain 2)
- Adam3 (ADAM metallopeptidase domain 3)
- Adam32 (a disintegrin and metallopeptidase domain 32)
- Adam5 (a disintegrin and metallopeptidase domain 5)
- Aldoa (aldolase A, fructose-bisphosphate)
- Arsa (arylsulfatase A)
- Atp8b3 (ATPase, class I, type 8B, member 3)
- B4galt1 (UDP-Gal:betaGlcNAc beta 1,4- galactosyltransferase, polypeptide 1)
- Ccl19 (C-C motif chemokine ligand 19)
- Ccl21a (C-C motif chemokine ligand 21 (serine))
- Cct2 (chaperonin containing TCP1 subunit 2)
- Cct3 (chaperonin containing TCP1 subunit 3)
- Cct4 (chaperonin containing TCP1 subunit 4)
- Cct5 (chaperonin containing TCP1 subunit 5)
- Cct6a (chaperonin containing TCP1 subunit 6A)
- Cct7 (chaperonin containing TCP1 subunit 7)
- Cct8 (chaperonin containing TCP1 subunit 8)
- Cd2ap (CD2-associated protein)
- Cd6 (CD6 antigen)
- Cd81 (CD81 antigen)
- Cd9 (CD9 antigen)
- Clgn (calmegin)
- Crisp4 (cysteine-rich secretory protein 4)
- Dcst1 (DC-STAMP domain containing 1)
- Dcst2 (DC-STAMP domain containing 2)
- Dlg1 (discs large MAGUK scaffold protein 1)
- Dock2 (dedicator of cyto-kinesis 2)
- Dock8 (dedicator of cytokinesis 8)
- Ephb1 (Eph receptor B1)
- Fer1l5 (fer-1 like family member 5)
- Fetub (fetuin beta)
- Frey1 (Frey regulator of sperm-oocyte fusion 1)
- Garin3 (golgi associated RAB2 interactor 3)
- Git1 (GIT ArfGAP 1)
- Glipr1l1 (GLI pathogenesis-related 1 like 1)
- H1f6 (H1.6 linker histone, cluster member)
- Hspa1b (heat shock protein family A (Hsp70) member 1B)
- Hspa1l (heat shock protein 1-like)
- Izumo1 (izumo sperm-egg fusion 1)
- Izumo1r (IZUMO1 receptor, JUNO)
- Ly6k (lymphocyte antigen 6 family member K)
- Lypd4 (Ly6/Plaur domain containing 4)
- Msn (moesin)
- Nck2 (non-catalytic region of tyrosine kinase adaptor protein 2)
- Pcsk4 (proprotein convertase subtilisin/kexin type 4)
- Pmis2 (PMIS2 transmembrane protein)
- Prf1 (perforin 1 (pore forming protein))
- Prss37 (serine protease 37)
- Prss55 (serine protease 55)
- Slxl1 (Slx-like 1)
- Smcp (sperm mitochondria-associated cysteine-rich protein)
- Spa17 (sperm autoantigenic protein 17)
- Spaca3 (sperm acrosome associated 3)
- Spaca4 (sperm acrosome associated 4)
- Spaca6 (sperm acrosome associated 6)
- Spag6l (sperm associated antigen 6-like)
- Spesp1 (sperm equatorial segment protein 1)
- Tcp1 (t-complex protein 1)
- Tex101 (testis expressed gene 101)
- Tmem81 (transmembrane protein 81)
- Tmprss12 (transmembrane (C-terminal) protease, serine 12)
- Tnp2 (transition protein 2)
- Ubap2l (ubiquitin-associated protein 2-like)
- Vdac2 (voltage-dependent anion channel 2)
- Zan (zonadhesin)
- Zp1 (zona pellucida glycoprotein 1)
- Zp2 (zona pellucida glycoprotein 2)
- Zp3 (zona pellucida glycoprotein 3)
- Zp3r (zona pellucida 3 receptor)
- Zpbp (zona pellucida binding protein)
- Zpbp2 (zona pellucida binding protein 2)

Identifier: GO:0009988
Parent terms: is a cell recognition
Child terms with annotated genes: immunological synapse formation (14); sperm-egg recognition (61)
